# Methyclothiazide Action Pathway

Organism: Rattus norvegicus
Source: PathWhiz, Enrichment Map gene sets
Note: members projected from human orthologs

Genes (29):
Atp1a1, Atp1a2, Atp1a3, Atp1a4, Atp1b1, Atp1b2, Atp1b3, Clcnkb, Fxyd2, Nr3c2, Scnn1a, Scnn1b, Scnn1g, Slc12a1, Slc12a3, Slc12a6, Slc14a2, Slc1a1, Slc22a2, Slc22a6, Slc38a4, Slc3a1, Slc3a2, Slc6a20a, Slc7a5,
Slc7a6, Slc7a7, Slc7a8, Slc7a9

Identifier: PW000327
